3-oxo-5-alpha-steroid 4-dehydrogenase (NADP+) activity
Caenorhabditis elegans, Gene Ontology annotations

Catalysis of the reaction: 3-oxo-5alpha-steroid + NADP+ = a 3-oxo-delta(4)-steroid + H+ + NADPH.

Identifier: GO:0047751
Parent terms: is a 3-oxo-5-alpha-steroid 4-dehydrogenase activity; is a enone reductase activity
Aspect: molecular function
Evidence codes: IEA electronic annotation

Genes annotated directly (3):
- srdf-2.1 (3-oxo-5alpha-steroid 4-dehydrogenase (NADP(+))): enables, IEA
- ZK1251.3 (3-oxo-5alpha-steroid 4-dehydrogenase (NADP(+))): enables, IEA
- srdf-2.2 (3-oxo-5alpha-steroid 4-dehydrogenase (NADP(+))): enables, IEA
